# CTBP1 (C-terminal binding protein 1) (part 1 of 3)

Organism: Homo sapiens
Source: GTRD 20.06
Method: at least one ChIP-seq meta-cluster of the factor in the promoter, -1000 to +100 bp from the transcription start site

Bound genes (8542):
AAAS, AACS, AAGAB, AAK1, AAMDC, AANAT, AAR2, AARD, AARS2, AARSD1, AASDHPPT, AATBC, AATF, ABCA12, ABCA15P, ABCA17P, ABCA2, ABCA3, ABCA5, ABCA7, ABCB10, ABCB7, ABCB9, ABCC1, ABCC12,
ABCC3, ABCC4, ABCC5, ABCC5-AS1, ABCD4, ABCF2, ABCF3, ABHD13, ABHD14A, ABHD14A-ACY1, ABHD14B, ABHD16A, ABHD17C, ABHD18, ABHD3, ABHD5, ABHD8, ABITRAM, ABLIM2, ABO, ABR, ABT1, ABTB2, AC001226.1, AC003102.1,
AC004053.1, AC004231.3, AC004471.1, AC004702.1, AC004771.3, AC004839.2, AC004908.2, AC005332.1, AC005332.4, AC005342.1, AC005342.2, AC005486.1, AC005618.1, AC005696.1, AC005703.1, AC005746.2, AC005920.1, AC005972.1, AC005972.3, AC007029.1, AC007375.3, AC007637.1, AC007663.3, AC007834.1, AC007849.1,
AC007881.3, AC007991.3, AC008083.3, AC008280.3, AC008440.3, AC008443.4, AC008572.1, AC008686.1, AC008734.2, AC008735.2, AC008738.1, AC008764.5, AC008764.6, AC008957.3, AC009053.2, AC009061.1, AC009088.3, AC009093.2, AC009093.4, AC009097.4, AC009126.1, AC009133.4, AC009303.3, AC009309.1, AC009495.3,
AC009509.2, AC009522.1, AC009560.1, AC009570.1, AC009779.5, AC010198.1, AC010319.3, AC010327.5, AC010333.3, AC010335.1, AC010504.1, AC010542.2, AC010761.2, AC010761.5, AC010761.6, AC010980.1, AC011005.4, AC011445.2, AC011498.1, AC012081.1, AC012306.2, AC012313.7, AC012313.9, AC012317.1, AC012456.2,
AC013549.3, AC013726.1, AC015726.2, AC015795.1, AC016526.4, AC016773.1, AC017048.2, AC017083.1, AC017100.1, AC018690.1, AC019254.1, AC020765.2, AC020891.1, AC020900.1, AC020978.4, AC021016.3, AC021506.1, AC021713.1, AC022146.2, AC022509.4, AC022613.2, AC023137.1, AC023347.1, AC024267.6, AC024651.2,
AC025048.1, AC025287.2, AC026191.1, AC026458.2, AC026770.1, AC026785.3, AC027031.2, AC027237.4, AC027277.2, AC027279.2, AC027307.1, AC027307.3, AC027796.1, AC027801.1, AC034102.3, AC034102.6, AC040914.1, AC048341.2, AC048344.4, AC058791.1, AC068196.1, AC068205.2, AC068724.1, AC068790.3, AC068831.6,
AC068987.2, AC069287.3, AC072062.1, AC073263.1, AC073314.1, AC073333.1, AC073842.2, AC073957.1, AC073957.2, AC074044.1, AC074050.2, AC074286.1, AC078846.1, AC078850.2, AC079305.1, AC079305.3, AC079447.1, AC079610.1, AC080013.3, AC083801.2, AC083880.1, AC084809.1, AC084871.1, AC087164.1, AC087190.2,
AC087289.2, AC087521.1, AC087521.3, AC087620.1, AC087749.2, AC090360.1, AC090527.3, AC090589.2, AC090617.1, AC090844.2, AC091045.1, AC091212.1, AC092119.3, AC092143.2, AC092431.1, AC092567.1, AC092720.1, AC092920.1, AC093010.2, AC093249.2, AC093424.1, AC093503.1, AC093512.1, AC096920.1, AC098614.1,
AC098934.4, AC099508.1, AC099524.1, AC099541.1, AC099811.5, AC100830.2, AC100835.1, AC103724.3, AC103952.1, AC104389.2, AC104534.1, AC104695.4, AC104984.1, AC105935.1, AC106028.2, AC106795.3, AC107294.1, AC108002.1, AC108134.2, AC108134.3, AC108482.1, AC110285.6, AC110769.2, AC113331.1, AC113398.2,
AC116021.1, AC116036.2, AC116351.2, AC117394.2, AC118553.1, AC118755.2, AC119427.1, AC120024.1, AC121338.1, AC121757.1, AC121761.2, AC123595.2, AC124067.1, AC124067.4, AC124069.1, AC124276.1, AC125494.1, AC125603.1, AC125603.3, AC126763.1, AC127024.2, AC127522.1, AC128687.2, AC133550.3, AC133552.5,
AC133919.1, AC134043.2, AC134312.6, AC134772.1, AC135050.5, AC135279.4, AC136628.1, AC137630.3, AC138466.1, AC138932.2, AC139530.1, AC140725.1, AC142472.1, AC144450.1, AC145285.3, AC145285.6, AC147067.1, AC211476.2, AC233280.1, AC233992.3, AC239799.1, AC242426.2, AC242426.3, AC243585.2, AC243960.1,
AC243960.3, AC244453.2, AC245014.3, ACAA2, ACACA, ACACB, ACAD9, ACADM, ACAP2, ACAP3, ACAT1, ACBD3, ACBD5, ACBD7, ACCS, ACD, ACER1, ACHE, ACIN1, ACO1, ACOT13, ACOT7, ACOT9, ACOX2, ACOX3,
ACOXL, ACP1, ACP2, ACSF2, ACSF3, ACSL3, ACSL6, ACSM4, ACSS2, ACSS3, ACTA2-AS1, ACTB, ACTG1P15, ACTG1P25, ACTL6B, ACTN1, ACTN1-DT, ACTN3, ACTN4, ACTR10, ACTR1B, ACTR3, ACTR3C, ACTR5, ACTR6,
ACTR8, ACVR1, ACVR1B, ACVR1C, ACVR2B, ACVRL1, ACY1, ADAM10, ADAM15, ADAM17, ADAM22, ADAM9, ADAMTS6, ADAMTSL4, ADAMTSL5, ADAP1, ADAP2, ADARB1, ADAT2, ADCK2, ADCY6, ADCY6-DT, ADCY7, ADGRA2, ADGRA3P1,
ADGRB1, ADGRB3, ADGRE5, ADGRF4, ADGRG1, ADGRG6, ADGRG7, ADGRL1, ADGRL1-AS1, ADGRV1, ADHFE1, ADIPOQ, ADIPOR1, ADIPOR2, ADK, ADNP, ADORA2A, ADORA3, ADPGK, ADPRH, ADPRHL1, ADPRM, ADPRS, ADRA1D, ADRA2C,
ADRM1, ADSL, AEBP2, AF127936.1, AF213884.3, AF241728.1, AFAP1, AFF1, AFF3, AFF4, AFF4-DT, AFG1L, AFG3L1P, AFG3L2, AFMID, AGAP1, AGAP2, AGAP3, AGBL5, AGBL5-AS1, AGFG1, AGGF1, AGK, AGK-DT, AGO3,
AGPAT2, AGPAT3, AGR2, AGRN, AGTPBP1, AHCYL2, AHDC1, AHI1, AHI1-DT, AHRR, AHSA2P, AIF1, AIFM1, AIFM2, AIFM3, AK2, AK6, AKAP1, AKAP1-DT, AKAP10, AKAP11, AKAP13, AKAP17A, AKAP19, AKAP2,
AKAP3, AKAP8, AKAP9, AKIRIN1, AKNAD1, AKR1A1, AKR1B15, AKR7A2, AKT1, AKTIP, AL009181.1, AL020997.2, AL021578.1, AL022313.2, AL023693.1, AL023881.1, AL031665.2, AL031773.1, AL034428.1, AL035420.3, AL049594.1, AL049597.2, AL049648.1, AL049840.4, AL080317.1,
AL118558.3, AL121790.2, AL122125.1, AL133297.1, AL133410.1, AL135905.1, AL136301.1, AL136309.4, AL137078.1, AL138760.1, AL138831.2, AL138899.1, AL138995.1, AL139142.1, AL139288.1, AL139384.2, AL157400.3, AL157414.1, AL157904.1, AL158152.2, AL158211.3, AL158817.1, AL158847.1, AL160006.1, AL160291.1,
AL160411.1, AL161772.1, AL161937.1, AL162171.1, AL162386.2, AL162713.1, AL353651.1, AL353708.3, AL353771.1, AL354919.2, AL355001.2, AL355472.2, AL355810.1, AL356017.1, AL356859.1, AL357127.1, AL357314.1, AL357673.2, AL358472.4, AL358473.1, AL358790.1, AL358933.1, AL359182.1, AL359258.2, AL359636.1,
AL359710.1, AL359878.1, AL360012.1, AL360268.1, AL390294.1, AL391262.1, AL445490.1, AL512625.2, AL513320.1, AL583839.1, AL589990.1, AL590666.3, AL590714.1, AL590787.1, AL592071.1, AL592430.2, AL592431.2, AL603832.1, AL645608.8, AL645924.1, AL645939.4, AL662844.4, AL663074.1, AL672277.1, AL683813.1,
AL691482.3, AL731577.1, AL732314.6, AL807740.1, ALAS1, ALCAM, ALDH1A2, ALDH1L2, ALDH3A2, ALDH3B2, ALDH5A1, ALDOA, ALG1, ALG10, ALG10B, ALG12, ALG13, ALG3, ALG5, ALKBH1, ALKBH2, ALKBH3, ALKBH3-AS1, ALKBH5, ALKBH7,
ALMS1, ALOXE3, ALPL, ALYREF, AMBRA1, AMD1, AMDHD2, AMFR, AMHR2, AMMECR1L, AMN1, AMN1-AS1, AMOTL2, AMPD2, AMPD3, AMPH, AMT, AMZ2, AMZ2P1, ANAPC11, ANAPC15, ANAPC16, ANAPC2, ANAPC4, ANAPC5,
ANGPTL6, ANK3, ANKAR, ANKDD1B, ANKEF1, ANKFY1, ANKLE2, ANKMY1, ANKRA2, ANKRD1, ANKRD10, ANKRD11, ANKRD13A, ANKRD13B, ANKRD17, ANKRD17-DT, ANKRD2, ANKRD22, ANKRD28, ANKRD29, ANKRD31, ANKRD34A, ANKRD36, ANKRD36B, ANKRD36BP2,
ANKRD36C, ANKRD40, ANKRD44, ANKRD46, ANKRD53, ANKRD54, ANKRD63, ANKS1A, ANKS6, ANKZF1, ANO10, ANO7, ANO9, ANP32B, ANPEP, ANTKMT, ANTXR2, ANXA11, ANXA2, ANXA2R, ANXA3, ANXA4, AOPEP, AOX1, AOX2P,
AP000347.2, AP000350.5, AP000474.1, AP000547.3, AP000640.1, AP000769.2, AP001005.3, AP001046.1, AP001062.2, AP001107.3, AP001160.2, AP001160.3, AP001178.1, AP001178.3, AP001180.2, AP001267.2, AP001267.4, AP001269.4, AP001372.1, AP001432.1, AP001437.1, AP001453.1, AP003064.1, AP003068.1, AP003119.3,
AP005120.1, AP005137.2, AP005329.3, AP006621.4, AP1G1, AP1G2, AP1S1, AP1S2, AP1S3, AP2A1, AP2A2, AP2M1, AP3B1, AP3B2, AP3M2, AP3S2, AP4E1, AP4M1, AP5B1, AP5Z1, APAF1, APBA2, APBB1, APBB2, APC2,
APH1B, API5, APIP, APLN, APOBEC3C, APOBEC3D, APOD, APOO, APOOL, APPBP2, APRT, APTX, AQP10, AQP5, AQP5-AS1, AQP7, AQP8, AQR, AREL1, ARF4, ARF5, ARF6, ARFGAP1, ARFGEF1, ARFGEF1-DT,
ARFGEF2, ARFIP1, ARFRP1, ARHGAP1, ARHGAP15, ARHGAP17, ARHGAP21, ARHGAP22, ARHGAP25, ARHGAP26, ARHGAP27, ARHGAP28, ARHGAP29, ARHGAP29-AS1, ARHGAP32, ARHGAP4, ARHGAP40, ARHGAP45, ARHGAP5, ARHGEF1, ARHGEF10, ARHGEF11, ARHGEF12, ARHGEF15, ARHGEF16,
ARHGEF17, ARHGEF2, ARHGEF26, ARHGEF26-AS1, ARHGEF40, ARHGEF5, ARHGEF6, ARID1A, ARID1B, ARID2, ARID5B, ARK2N, ARL11, ARL13B, ARL14EP, ARL14EPP1, ARL16, ARL2BP, ARL4C, ARL5A, ARL6IP1, ARL6IP4, ARL8B, ARMC1, ARMC2,
ARMCX5, ARMCX5-GPRASP2, ARMH4, ARNT, ARPC1A, ARPC1B, ARPC2, ARPC3, ARPC5, ARPP19, ARRB1, ARRB2, ARRDC3, ARRDC3-AS1, ARRDC4, ARSA, ARSD, ARSK, ARV1, ARVCF, ASAP2, ASB13, ASB6, ASCC1, ASCC2,
ASCC3, ASF1A, ASF1B, ASH2L, ASIC1, ASL, ASNS, ASNSD1, ASPH, ASPNAT, ASTN2, ASXL1, ASXL2, ATAD2, ATAD3A, ATAD3B, ATAD5, ATAT1, ATF3, ATF6, ATF6-DT, ATF7IP2, ATG10, ATG12, ATG13,
ATG14, ATG16L1, ATG16L2, ATG4B, ATG5, ATG7, ATG9A, ATG9B, ATIC, ATL1, ATL2, ATL3, ATMIN, ATN1, ATOSB, ATOX1, ATP10D, ATP13A2, ATP13A3, ATP13A4, ATP1A1, ATP1A3, ATP1B1, ATP1B3, ATP2A2,
ATP2A3, ATP2B1, ATP2B1-AS1, ATP2B4, ATP2C2, ATP4A, ATP5F1E, ATP5MC3, ATP5ME, ATP5MF, ATP5MF-PTCD1, ATP5MG, ATP5MJ, ATP5PB, ATP5PO, ATP6V0A1, ATP6V0A2, ATP6V0A4, ATP6V0C, ATP6V0CP3, ATP6V1B2, ATP6V1C1, ATP6V1G1, ATP6V1G2, ATP6V1G2-DDX39B,
ATP7B, ATP8A1, ATP8A2, ATP8B1, ATP8B2, ATP8B3, ATP9B, ATPAF2, ATPSCKMT, ATR, ATRN, ATXN1, ATXN1L, ATXN2, ATXN2-AS, ATXN2L, ATXN7, ATXN7L1, ATXN7L3, AURKAIP1, AVEN, AVIL, AXIN1, AXIN2, AZGP1P1,
AZIN1, B3GALNT1, B3GALNT2, B3GALT4, B3GALT6, B3GALT9, B3GLCT, B3GNT2, B3GNT3, B3GNT8, B4GALNT1, B4GALNT2, B4GALT1-AS1, B4GALT4, B4GALT5, B4GALT6, B4GALT7, B4GAT1, B4GAT1-DT, B9D1, BACC1, BACH2, BAG1, BAG3, BAG5,
BAHCC1, BAIAP2L1, BANF1, BANK1, BAP1, BARHL1, BATF, BATF3, BAX, BAZ2A, BAZ2B, BBIP1, BBLN, BBOF1, BBS1, BBS10, BBS9, BCAN-AS2, BCAP29, BCAR1, BCAR3, BCAS2, BCAS3, BCAS4, BCAT2,
BCDIN3D-AS1, BCKDK, BCL10, BCL11B, BCL2, BCL2L1, BCL2L11, BCL2L12, BCL2L2, BCL2L2-PABPN1, BCL6, BCL6B, BCL7A, BCL7B, BCL7C, BCORL1, BCR, BCRP2, BCRP7, BCRP8, BCS1L, BDH1, BDKRB1, BECN1, BEND3,
BEND6, BEST1, BET1, BEX4, BFSP1, BFSP2-AS1, BHLHE40-AS1, BICD1, BICDL1, BID, BIN1, BIN2, BIRC2, BIRC3, BIRC5, BISPR, BIVM, BLCAP, BLM, BLMH, BLOC1S4, BLOC1S5, BLOC1S5-TXNDC5, BLOC1S6, BLTP2,
BLTP3A, BLZF1, BMF, BMI1, BMI1P1, BMP1, BMP4, BMP8A, BMPR1B, BMS1, BMS1P1, BMS1P4, BMS1P4-AGAP5, BNIP1, BNIP2, BNIP3, BNIP3L, BOD1, BOD1L1, BOLA1, BOLA2P3, BOLA3, BOLA3-DT, BORA, BORCS5,
BORCS7, BORCS8, BPHL, BPNT1, BPTF, BRAF, BRCA1, BRCC3, BRD1, BRD2, BRD3, BRD3OS, BRD7, BRD9P1, BRF1, BRF2, BRI3, BRINP3, BRINP3-DT, BRIP1, BRIX1, BRME1, BRMS1, BRPF1, BRPF3,
BRSK1, BRSK2, BRWD1, BSDC1, BSG, BST2, BTBD1, BTBD9, BTF3L4, BTG1, BTG2, BTG2-DT, BTG3, BTN2A2, BTNL12P, BTNL9, BUD13, BUD13-DT, BUD31, BX255925.1, BX323046.1, BYSL, BZW2, C10orf53, C10orf88,
C10orf95-AS1, C11orf21, C11orf68, C11orf98, C12orf43, C12orf57, C12orf76, C14orf93, C15orf40, C15orf61, C16orf95, C17orf100, C17orf58, C17orf67, C17orf75, C18orf54, C19orf25, C19orf38, C19orf47, C19orf48P, C19orf53, C19orf73, C1D, C1GALT1, C1orf159,
C1orf167, C1orf21, C1orf21-DT, C1orf35, C1orf50, C1orf53, C1QL1, C1QTNF1-AS1, C1QTNF6, C1RL, C22orf39, C2CD3, C2CD5, C2orf15, C2orf92, C3orf52, C3orf80, C4orf33, C4orf36, C6orf47, C6orf52, C6orf62, C7orf57, C8orf33, C8orf76,
C8orf82, C9orf78, CA13, CA2, CA8, CAAP1, CAB39, CAB39L, CABIN1, CABLES1, CABLES2, CABP1, CACFD1, CACNA1A, CACNA1E, CACNA1G, CACNA1H, CACNA2D4, CACNB2, CACNB3, CACNG2, CACNG7, CACTIN-AS1, CAD, CALB2,
CALCA, CALCOCO1, CALHM3, CALHM5, CALHM6, CALM1, CALM2, CALM3, CAMK1D, CAMK2A, CAMK2G, CAMK2N1, CAMK4, CAMKK2, CAMKMT, CAMLG, CAMP, CAMSAP2, CAMSAP3, CAMTA2, CANT1, CANX, CAPN12, CAPN14, CAPN8,
CAPNS1, CAPRIN1, CAPRIN2, CAPS2, CAPZA2, CAPZB, CARD10, CARD14, CARD19, CARD8, CARD8-AS1, CARM1, CARS1, CARS2, CASC3, CASKIN2, CASP2, CASP7, CASP8, CASP8AP2, CASP9, CASS4, CAST, CASTOR1, CASTOR2,
CASTOR3P, CASZ1, CAT, CATSPER1, CATSPER2P1, CATSPER4, CATSPERG, CAV2-DT, CBFA2T2, CBFB, CBL, CBLB, CBLL1, CBLN1, CBLN3, CBR4, CBX3P2, CBX4, CBX6, CBX7, CBX8, CC2D1A, CCAR2, CCBE1, CCDC107,
CCDC116, CCDC117, CCDC12, CCDC125, CCDC137, CCDC138, CCDC142, CCDC144CP, CCDC15, CCDC157, CCDC159, CCDC169, CCDC169-SOHLH2, CCDC171, CCDC174, CCDC177, CCDC18, CCDC183, CCDC184, CCDC191, CCDC192, CCDC194, CCDC22, CCDC40, CCDC57,
CCDC59, CCDC6, CCDC63, CCDC70, CCDC74A, CCDC74B, CCDC85A, CCDC86P2, CCDC88A, CCDC88B, CCDC92, CCDC92B, CCDC93, CCDC97, CCDC9B, CCHCR1, CCKBR, CCL26, CCL4L2, CCM2, CCN1, CCN2, CCNA2, CCNC, CCND1,
CCNDBP1, CCNE1, CCNE2, CCNH, CCNI, CCNJ, CCNJL, CCNK, CCNL1, CCNL2, CCNP, CCNT2, CCNY, CCNYL7, CCPG1, CCSAP, CCSER2, CCT4, CCT5, CCT6B, CCT6P3, CCT7, CCT8, CCZ1B, CCZ1P1,
CD207, CD22, CD226, CD24, CD274, CD300LG, CD37, CD3D, CD46, CD55, CD58, CD59, CD63, CD70, CD83, CD8A, CD99, CDC123, CDC14B, CDC16, CDC23, CDC25B, CDC34, CDC37, CDC42BPG,
CDC42EP4, CDC42SE1, CDC42SE2, CDC73, CDCA4, CDCA5, CDCA7L, CDH13-AS2, CDH18, CDH23, CDH26, CDH5, CDHR2, CDHR3, CDIP1, CDIPT, CDIPTOSP, CDK10, CDK11A, CDK11B, CDK12, CDK13, CDK17, CDK18, CDK2AP2,
CDK4, CDK5R1, CDK5RAP1, CDK5RAP2, CDK8, CDK9, CDKAL1, CDKL1, CDKL3, CDKL4, CDKN1B, CDKN2AIP, CDKN2C, CDKN2D, CDNF, CDPF1, CDR2, CDRT15P3, CDS1, CDS2, CDYL2, CEACAM16-AS1, CEACAM19, CEACAM21, CEACAM6,
CEACAM7, CEBPA, CEBPA-DT, CEBPB-AS1, CEBPG, CELF1, CELF2, CELF3, CELF4, CELF6, CELSR1, CELSR2, CEMIP2, CENPBD1P, CENPE, CENPF, CENPI, CENPK, CENPP, CENPQ, CENPU, CENPW, CENPX, CEP104, CEP120,
CEP128, CEP131, CEP170, CEP19, CEP290, CEP43, CEP55, CEP68, CEP78, CEP83, CEP85, CEP95, CEPT1, CERS1, CERS2, CERS4, CERS5, CERT1, CES5A, CETN1, CETN3, CETN3-AS1, CFAP184, CFAP20, CFAP20DC,
CFAP276, CFAP298, CFAP298-TCP10L, CFAP299, CFAP36, CFAP410, CFAP45, CFAP54, CFAP65, CFAP73, CFAP91, CFAP96, CFAP97, CFAP99, CFDP1, CFL1, CFL2, CFLAR-AS1, CGB1, CGB2, CGB7, CGN, CGRRF1, CHAF1A, CHAMP1,
CHCHD7, CHCT1, CHD2, CHD7, CHD8, CHD9, CHD9NB, CHERP, CHFR, CHIC1, CHIT1, CHKA, CHKB, CHKB-DT, CHLSN, CHMP1A, CHMP1B, CHMP2A, CHMP4B, CHMP5, CHMP6, CHMP7, CHN1, CHN2, CHPF,
CHPT1, CHRAC1, CHRM1-AS1, CHRNA5, CHST10, CHST12, CHST15, CHSY1, CHSY3, CHTF18, CHTF8, CHUK, CIAO1, CIAO3, CIB4, CIC, CIDECP1, CILK1, CILP, CIMIP5, CINP, CIRBP, CISD1, CISD2, CISH,
CITED2, CITED4, CIZ1, CKAP2, CKAP2-DT, CKB, CKLF, CKLF-CMTM1, CLASP1, CLCC1, CLCN3, CLCN7, CLCNKB, CLDN23, CLDN7, CLEC16A, CLEC2D, CLEC4OP, CLGN, CLHC1, CLIC1, CLIC3, CLIC4, CLIP1, CLIP4,
CLK3, CLK4, CLMB, CLMP, CLN5, CLN6, CLN8, CLN8-AS1, CLNK, CLNS1A, CLOCK, CLP1, CLPB, CLPP, CLPTM1, CLPTM1L, CLSTN1, CLTA, CLTB, CLTCL1, CLU, CLUH, CLUHP3, CLUL1, CLVS1,
CMBL, CMC2, CMPK2, CMTR1, CMTR2, CNBD2, CNBP, CNEP1R1, CNGA4, CNGB1, CNIH1, CNIH2, CNIH3, CNIH3-AS2, CNKSR1, CNN2, CNNM3, CNNM4, CNOT10, CNOT11, CNOT6, CNOT7, CNOT8, CNOT9, CNP,
CNPY2, CNST, CNTN2, CNTNAP3B, COA4, COA5, COA6, COA6-AS1, COA8, COG1, COG2, COG4, COG5, COG8, COIL, COL15A1, COL16A1, COL19A1, COL1A1, COL4A2, COL5A1, COL6A1, COL6A5, COL7A1, COL9A2,
COL9A3, COLEC11, COLGALT1, COMMD1, COMMD2, COMMD7, COMMD9, COMT, COP1, COPS2, COPS4, COPS5, COPS7A, COPS7B, COPS8, COPS8-DT, COPZ2, COQ2, COQ3, COQ4, COQ5, COQ8A, COQ8B, CORO1A, CORO2A,
CORO6, CORO7, CORO7-PAM16, COX16, COX19, COX4I1, COX6B1P7, COX7A2, COXFA4, COXFA4L2, CP, CPAMD8, CPAP, CPB2-AS1, CPD, CPEB1, CPEB1-AS1, CPEB2-DT, CPLX2, CPNE5, CPNE8, CPOX, CPSF1, CPSF3, CPSF4,
CPSF6, CPT1A, CPT1B, CPVL, CPXM1, CRACD, CRACDL, CRAMP1, CRBN, CREB3L1, CREB3L2-AS1, CREB3L3, CREB3L4, CREB5, CREBBP, CREG1, CRELD1, CRELD2, CRISP3, CRKL, CRLF1, CROCCP2, CROCCP3, CRPPA-AS1, CRTAP,
CRTC1, CRTC3, CRTC3-AS1, CRY1, CRYBA2, CRYBG1, CRYBG2, CRYBG3, CRYGEP, CRYM, CS, CSAG1, CSAG4, CSF2RB, CSF3R, CSGALNACT2, CSGALNACT2-DT, CSK, CSKMT, CSMD1, CSNK1D, CSNK1G2, CSNK2B, CSPP1, CSRNP1,
CSRNP2, CSRP1, CSRP1-AS1, CST3, CST9, CSTF2T, CSTF3, CSTF3-DT, CSTPP1, CT45A1, CT75, CTBP1, CTBP1-DT, CTBP2, CTCF, CTDSP1, CTHRC1, CTNNA1, CTNNA2, CTNNB1, CTNNBIP1, CTNNBL1, CTNND2, CTNS, CTR9,
CTSA, CTSB, CTSC, CTSF, CTSH, CTSV, CTSZ, CTTN, CTTNBP2, CTU2, CUEDC1, CUL2, CUL3, CUL4A, CUL7, CUTA, CUX1, CWC15, CWC25, CWC27, CWF19L1, CWF19L2, CXCL12, CXCL16, CXCL2,
CXorf58, CXXC1, CXXC4-AS1, CXXC5, CYB561, CYB561D1, CYBC1, CYC1, CYFIP1, CYP11A1, CYP1B1-AS1, CYP20A1, CYP26A1, CYP2AB1P, CYP2E1, CYP2U1, CYP3A51P, CYP46A1, CYP4B1, CYP4F3, CYP4V2, CYREN, CYRIB, CYSTM1, CYTH1,
DAAM1, DAB1, DACH1, DACT3, DACT3-AS1, DAG1, DAGLA, DAO, DAP3, DAPK1, DAPK2, DAZAP1, DBF4B, DBIL5P, DBNL, DBP, DBR1, DCAF17, DCAF5, DCAF7, DCAKD, DCBLD2, DCDC1, DCP1A, DCP1B,
DCPH1, DCTN1, DCTN2, DCTN3, DCTN5, DCUN1D2, DDAH2, DDB1, DDHD2, DDI2, DDIAS, DDIT3, DDIT4, DDIT4-AS1, DDOST, DDX1, DDX11L10, DDX18, DDX18P2, DDX19A, DDX19A-DT, DDX20, DDX23, DDX39A, DDX41,
DDX46, DDX47, DDX5, DDX51, DDX54, DDX55, DEAF1, DECR2, DEDD, DEDD2, DEF8, DEK, DELE1, DENND11, DENND3, DENND3-AS1, DENND4A, DENND4B, DENND4C, DENND5B, DENND5B-AS1, DENND6A, DENND6A-DT, DENR, DEPDC1B,
DERL1, DESI1, DESI2, DET1, DEUP1, DFFB, DGAT1, DGAT2, DGAT2-DT, DGCR2, DGCR6L, DGCR8, DGKA, DGKD, DGKE, DGKG, DGKQ, DGKZ, DGLUCY, DGUOK, DHCR24, DHDH, DHFR2, DHH-AS1, DHODH,
DHPS, DHRS11, DHRS12, DHRS13, DHRS7, DHRS7B, DHTKD1, DHX16, DHX29, DHX33, DHX38, DHX40, DHX57, DHX8, DIABLO, DIAPH1, DICER1, DICER1-AS1, DIDO1, DIMT1, DIO3OS, DIP2A, DIP2C, DIPK1A, DIPK1B,
DIPK2A, DIS3, DIS3L, DIS3L-AS1, DIS3L2, DISC1, DISP2, DISP3, DIXDC1, DKC1, DKFZP434A062, DKK1, DLAT, DLC1, DLEU1-AS1, DLG1, DLG1-AS1, DLG2, DLG3, DLG4, DLG5, DLGAP1-AS6, DLK2, DLL4, DLST,
DLX1, DLX2, DLX2-DT, DMAC2L, DMAP1, DMKN, DMRT2, DMTN, DMXL1, DMXL2, DNAAF1, DNAAF10, DNAAF19, DNAAF3, DNAAF5, DNAH11, DNAH12, DNAH14, DNAH8, DNAI1, DNAI3, DNAJA1, DNAJA4, DNAJB1, DNAJB11,
DNAJB12, DNAJB13, DNAJB14, DNAJB4, DNAJB5, DNAJB5-DT, DNAJB8, DNAJC1, DNAJC10, DNAJC11, DNAJC14, DNAJC16, DNAJC18, DNAJC19, DNAJC2, DNAJC21, DNAJC24, DNAJC25, DNAJC25-GNG10, DNAJC28, DNAJC3, DNAJC3-DT, DNAJC5, DNAJC6, DNAJC9-AS1,
DNASE1, DNHD1, DNLZ, DNM1, DNM1L, DNM2, DNMBP, DNMT1, DNMT3A, DNMT3B, DNPEP, DNPEP-AS1, DNPH1, DOC2A, DOCK11, DOCK2, DOCK4, DOCK8, DOHH, DOK1, DOLK, DONSON, DOP1A, DOT1L, DPAGT1,
DPF1, DPH1, DPH3, DPH5-DT, DPH6, DPH6-DT, DPH7, DPM1, DPP7, DPP8, DPP9, DPPA2, DPY19L1, DPY19L2P3, DPY19L4, DPY30, DPYSL2, DRAM1, DRAM2, DRAP1, DRC10, DRC12, DRC9, DRG2, DSCAM-AS1,
DSCR4, DSCR8, DST, DSTN, DSTYK, DTD1, DTD2, DTNA, DTNB, DTWD1, DTWD2, DTYMK, DUS1L, DUS2, DUSP11, DUSP13B, DUSP16, DUSP19, DUSP22, DUSP28, DUSP5, DUSP9, DUT, DVL1, DYNC1I1,
DYNC1I2, DYNC2I1, DYNC2LI1, DYNLRB2, DYNLT2, DYNLT2B, DYNLT3, DYNLT4, DYRK1A, DYSF, DZANK1, E2F1, E2F4, E2F6, E2F7, E2F8, E4F1, EBAG9, EBF1, EBF2, EBF3, EBF4, EBP, ECD, ECE1,
ECE2, ECH1, ECHDC1, ECHDC2, ECI1, ECI2, ECI2-DT, ECPAS, ECT2, EDC4, EDEM1, EDF1, EDN2, EDN3, EDRF1-DT, EEA1, EED, EEF1A1P23, EEF1AKMT2, EEF1D, EEF1DP6, EEF2K, EEF2KMT, EEIG2, EEPD1,
EFCAB10, EFCAB14, EFCAB7, EFHB, EFHC1, EFHD1, EFL1, EFNA3, EFNA4, EFNA4-EFNA3, EFR3A, EFTUD2, EGFL7, EGFL8, EGILA, EGLN1, EGLN2, EGLN3, EGR1, EGR2, EGR4, EHBP1, EHD1, EHD3, EHF,
EHHADH, EHMT1, EIF1AD, EIF1AX, EIF2A, EIF2AK1, EIF2AK2, EIF2AK3, EIF2AK3-DT, EIF2B1, EIF2B3, EIF2B4, EIF2B5, EIF2D, EIF3D, EIF3E, EIF3F, EIF3G, EIF3H, EIF3J, EIF3J-DT, EIF3L, EIF3M, EIF4A1, EIF4B,
EIF4E2, EIF4E3, EIF4EBP2, EIF4G1, EIF4G3, EIF4H, EIF5, EIF5A2, EIF5B, EIPR1, ELAC1, ELAPOR1, ELAVL1, ELF2, ELF3, ELF5, ELK4, ELL, ELL2, ELMO1, ELN, ELOA, ELOA-AS1, ELOC, ELOVL1,
ELOVL6, ELP1, ELP3, ELP6, EMC1, EMC3, EMC4, EMC6, EMC8, EMD, EME2, EMG1, EMG1-1, EML1, EML2, EML5, EML6, EMSY, EMSY-DT, EMX2, ENC1, ENDOG, ENDOU, ENGASE, ENHO,
ENKD1, ENKUR, ENO2, ENOPH1, ENOX1, ENOX2, ENPP1, ENPP3, ENSG00000004866, ENSG00000063587, ENSG00000064489, ENSG00000100101, ENSG00000105793, ENSG00000105889, ENSG00000111850, ENSG00000116957, ENSG00000119812, ENSG00000124224, ENSG00000124593, ENSG00000125695, ENSG00000130703, ENSG00000139323, ENSG00000141858, ENSG00000142539, ENSG00000144455,
ENSG00000144785, ENSG00000145979, ENSG00000148362, ENSG00000150526, ENSG00000154874, ENSG00000156273, ENSG00000158169, ENSG00000159216, ENSG00000159239, ENSG00000159247, ENSG00000159712, ENSG00000163156, ENSG00000164053, ENSG00000164393, ENSG00000166272, ENSG00000169084, ENSG00000169093, ENSG00000169662, ENSG00000170919, ENSG00000172014, ENSG00000175170, ENSG00000176700, ENSG00000176882, ENSG00000177418, ENSG00000178636,
ENSG00000178882, ENSG00000179101, ENSG00000180385, ENSG00000181222, ENSG00000184414, ENSG00000186152, ENSG00000186184, ENSG00000186301, ENSG00000186448, ENSG00000186493, ENSG00000186854, ENSG00000187695, ENSG00000188002, ENSG00000196096, ENSG00000196605, ENSG00000196951, ENSG00000197099, ENSG00000197536, ENSG00000197912, ENSG00000197943, ENSG00000198106, ENSG00000198948, ENSG00000200895, ENSG00000202360, ENSG00000203546,
ENSG00000203709, ENSG00000203761, ENSG00000204121, ENSG00000204685, ENSG00000205534, ENSG00000205794, ENSG00000206120, ENSG00000206417, ENSG00000206549, ENSG00000206828, ENSG00000213160, ENSG00000213204, ENSG00000213228, ENSG00000213888, ENSG00000214145, ENSG00000214289, ENSG00000214369, ENSG00000214900, ENSG00000215154, ENSG00000215317, ENSG00000215790, ENSG00000215878, ENSG00000216621, ENSG00000217372, ENSG00000217801,
ENSG00000218027, ENSG00000218976, ENSG00000219532, ENSG00000220804, ENSG00000220924, ENSG00000223349, ENSG00000223396, ENSG00000223398, ENSG00000223419, ENSG00000223473, ENSG00000223475, ENSG00000223508, ENSG00000223546, ENSG00000223559, ENSG00000223653, ENSG00000223734, ENSG00000223768, ENSG00000223804, ENSG00000223869, ENSG00000223910, ENSG00000224032, ENSG00000224043, ENSG00000224063, ENSG00000224311, ENSG00000224361,
ENSG00000224505, ENSG00000224579, ENSG00000224614, ENSG00000224647, ENSG00000224897, ENSG00000224971, ENSG00000225039, ENSG00000225046, ENSG00000225173, ENSG00000225264, ENSG00000225407, ENSG00000225442, ENSG00000225506, ENSG00000225511, ENSG00000225642, ENSG00000225727, ENSG00000225760, ENSG00000225880, ENSG00000225979, ENSG00000226212, ENSG00000226273, ENSG00000226314, ENSG00000226419, ENSG00000226435, ENSG00000226510,
ENSG00000226580, ENSG00000226652, ENSG00000226803, ENSG00000226853, ENSG00000226945, ENSG00000227036, ENSG00000227038, ENSG00000227110, ENSG00000227141, ENSG00000227245, ENSG00000227482, ENSG00000227492, ENSG00000227540, ENSG00000227702, ENSG00000227775, ENSG00000227790, ENSG00000227907, ENSG00000228007, ENSG00000228015, ENSG00000228044, ENSG00000228098, ENSG00000228236, ENSG00000228265, ENSG00000228274, ENSG00000228288,
ENSG00000228293, ENSG00000228323, ENSG00000228327, ENSG00000228404, ENSG00000228432, ENSG00000228450, ENSG00000228481, ENSG00000228616, ENSG00000228624, ENSG00000228737, ENSG00000228782, ENSG00000228839, ENSG00000228903, ENSG00000228917, ENSG00000228918, ENSG00000229016, ENSG00000229291, ENSG00000229388, ENSG00000229399, ENSG00000229407, ENSG00000229473, ENSG00000229539, ENSG00000229582, ENSG00000229625, ENSG00000229715,
ENSG00000229766, ENSG00000229931, ENSG00000229970, ENSG00000230021, ENSG00000230022, ENSG00000230118, ENSG00000230185, ENSG00000230216, ENSG00000230258, ENSG00000230313, ENSG00000230385, ENSG00000230438, ENSG00000230530, ENSG00000230641, ENSG00000230658, ENSG00000230710, ENSG00000230731, ENSG00000230866, ENSG00000230910, ENSG00000230992, ENSG00000231160, ENSG00000231170, ENSG00000231188, ENSG00000231196, ENSG00000231207,
ENSG00000231468, ENSG00000231471, ENSG00000231643, ENSG00000231703, ENSG00000231770, ENSG00000231840, ENSG00000231856, ENSG00000231920, ENSG00000231991, ENSG00000232063, ENSG00000232104, ENSG00000232212, ENSG00000232238, ENSG00000232624, ENSG00000232903, ENSG00000232947, ENSG00000233058, ENSG00000233099, ENSG00000233124, ENSG00000233203, ENSG00000233225, ENSG00000233396, ENSG00000233438, ENSG00000233509, ENSG00000233516,
ENSG00000233723, ENSG00000233780, ENSG00000233806, ENSG00000233825, ENSG00000233836, ENSG00000233871, ENSG00000233937, ENSG00000234062, ENSG00000234233, ENSG00000234261, ENSG00000234350, ENSG00000234571, ENSG00000234678, ENSG00000234688, ENSG00000234690, ENSG00000234771, ENSG00000234784, ENSG00000234928, ENSG00000235010, ENSG00000235021, ENSG00000235035, ENSG00000235151, ENSG00000235237, ENSG00000235354, ENSG00000235494,
ENSG00000235685, ENSG00000235910, ENSG00000235944, ENSG00000235945, ENSG00000236021, ENSG00000236200, ENSG00000236307, ENSG00000236318, ENSG00000236347, ENSG00000236514, ENSG00000236617, ENSG00000236751, ENSG00000236790, ENSG00000236953, ENSG00000237004, ENSG00000237054, ENSG00000237074, ENSG00000237118, ENSG00000237298, ENSG00000237352, ENSG00000237517, ENSG00000237606, ENSG00000237637, ENSG00000237643, ENSG00000237753,
ENSG00000237786, ENSG00000237854, ENSG00000237945, ENSG00000237947, ENSG00000237980, ENSG00000238123, ENSG00000238166, ENSG00000238221, ENSG00000238266, ENSG00000238290, ENSG00000239332, ENSG00000239969, ENSG00000239985, ENSG00000240063, ENSG00000240429, ENSG00000240477, ENSG00000240790, ENSG00000240875, ENSG00000241143, ENSG00000242136, ENSG00000242147, ENSG00000242337, ENSG00000242770, ENSG00000242911, ENSG00000243402,
ENSG00000243832, ENSG00000244039, ENSG00000244239, ENSG00000244513, ENSG00000244541, ENSG00000244560, ENSG00000244627, ENSG00000244649, ENSG00000244668, ENSG00000244879, ENSG00000245322, ENSG00000245552, ENSG00000245904, ENSG00000245958, ENSG00000246250, ENSG00000246877, ENSG00000247199, ENSG00000247317, ENSG00000247324, ENSG00000248275, ENSG00000248334, ENSG00000248740, ENSG00000248925, ENSG00000248996, ENSG00000249069,
ENSG00000249085, ENSG00000249112, ENSG00000249406, ENSG00000249494, ENSG00000249540, ENSG00000249572, ENSG00000249590, ENSG00000249673, ENSG00000249679, ENSG00000249738, ENSG00000249755, ENSG00000249898, ENSG00000249996, ENSG00000250129, ENSG00000250222, ENSG00000250247, ENSG00000250264, ENSG00000250299, ENSG00000250519, ENSG00000250599, ENSG00000250629, ENSG00000250666, ENSG00000250762, ENSG00000251151, ENSG00000251508,
ENSG00000251535, ENSG00000251537, ENSG00000252139, ENSG00000252787, ENSG00000253120, ENSG00000253125, ENSG00000253172, ENSG00000253196, ENSG00000253227, ENSG00000253320, ENSG00000253330, ENSG00000253390, ENSG00000253445, ENSG00000253549, ENSG00000253552, ENSG00000253553, ENSG00000253582, ENSG00000253618, ENSG00000253633, ENSG00000253669, ENSG00000253695, ENSG00000253852, ENSG00000253865, ENSG00000253981, ENSG00000254010
